# cytoplasmic ribonucleoprotein granule

Organism: Macaca mulatta
Source: Gene Ontology annotations
Aspect: cellular component
Evidence codes: IBA biological aspect of ancestor; IDA direct assay; IEA electronic annotation

A ribonucleoprotein granule located in the cytoplasm.

Genes annotated directly (7):
- AGO1 (argonaute RISC component 1): located in, IEA | is active in, IBA
- AGO4 (argonaute RISC component 4): located in, IEA | is active in, IBA
- AGO3 (argonaute RISC catalytic component 3): located in, IEA | is active in, IBA
- ZC3H12D (zinc finger CCCH-type containing 12D): is active in, IBA | located in, IEA
- FXR1 (FMR1 autosomal homolog 1): located in, IEA | is active in, IEA
- ZC3H12A (zinc finger CCCH-type containing 12A): is active in, IBA | located in, IEA
- TRIM5 (tripartite motif containing 5): located in, IDA PMID:20357094; IEA

Genes annotated directly: located in, IEA (48):
ACTB, AGO2, ASZ1, BTBD1, BTBD2, CDC42, CMA1, CPEB1, DCP1A, DCP2, DDX6, DHX9, DYNC1I1, EDC3, EDC4, EIF4E, EIF4ENIF1, FMR1, FXR2, HNRNPU, INA, IQGAP1, LSM14A, LSM14B, MOBP,
MOV10, NUCLEOLIN, PABPC1, PATL1, POLDIP3, PSMC2, RBM20, ROCK2, RPS4X, SERPINB1, SMG5, SNCAIP, SQSTM1, STAU1, TDRD7, TOP1, TUBA4A, TUBB, TUT4, UPF1, YTHDF2, ZAR1, ZAR1L

Genes annotated directly: is active in, IBA (4):
- KHNYN (KH and NYN domain containing)
- NYNRIN (NYN domain and retroviral integrase containing)
- ZC3H12B (zinc finger CCCH-type containing 12B)
- ZC3H12C (zinc finger CCCH-type containing 12C)

Further genes annotated to more specific terms (228):
APOBEC3F, A0A5F8AR38, A0A5F8A0M7, RBPMS2, APOBEC3C, SHFL, RPTOR, A0A5F7ZX33, C9orf72, LARP4B, ZFP36L1, PUM2, TDRD6, RC3H1, LSM3, CLOCK, GTSF1, PIWIL2, PRKAA2, A0A5F8AIF4, PIWIL1, PABPC4, A0A5F8AAT9, G3BP2, A0A5F7ZFH1,
TIAL1, A0A5F8AHR8, CSDE1, A0A5F8ACK7, AJUBA, A0A5F8A9J6, TDRD5, A0A5F7ZPV9, ROCK1, DDX1, A0A5F7ZSL0, STAU2, IGF2BP3, EIF4G1, PRRC2A, A0A5F7ZGK3, TDRKH, A0A5F8A564, A0A5F7ZCL5, PSMA4, VCP, SAMD4A, A0A5F7ZJ30, APOBEC3G, A0A5F7ZKA6,
CNOT2, A0A5F7ZV33, DCPS, A0A5F7ZZL1, LARP4, A0A5F8ALX8, A0A5F8AHF3, GRB7, LSM6, EIF3B, ZFP36, A0A5F8AEP4, TNRC6B, PAN2, ATXN2, PNRC2, MEX3A, A0A5F7ZPB2, EIF2S1, PLCD4, A0A5F7ZKR3, CASC3, KHSRP, A0A5F8AA13, OGFOD1,
LOC709576, A0A5F7Z7Q5, LARP1, IGF2BP1, NUFIP2, ARC, RNF135, RBPMS, TRIM71, PQBP1, A0A5F8ASN0, EIF4E2, A0A5F8AS79, ZFAND1, CNOT3, A0A5F8A293, A0A5F7ZQ74, ANG, PSMA2, A0A5F8AH20, A0A5F8ASW7, MAEL, MBNL1, A0A5F7ZTN1, WTIP,
A0A5F8A2Y6, A0A5F8AA36, HELZ, CTSG, A0A5F8A7I8, NOCT, A0A5F8A5T6, A0A5F7ZRE2, PABPC5, CNOT1, FAM184A, DYRK3, LIMD1, NANOS2, APOBEC3B, A0A5F8A669, HIPK2, A0A5F7ZH51, A0A5F7ZD40, A0A5F8AHM8, HECA, RBFOX1, A0A5F7ZBQ7, ELAVL1, TNRC6A,
PABPC1L2B, HELZ2, DIS3L2, SAMD4B, A0A5F7ZJF3, YTHDF1, KPNB1, PKP1, DAZAP2, A0A5F8AHJ0, A0A5F8A9S7, A0A5F7ZCV5, A0A5F7ZAL9, PSMC3, DDX25, LSM10, A0A5F8ATX1, A0A5F8AEC6, A0A5F7ZWX8, A0A5F8A6X0, LARP1B, AICDA, ATXN2L, PABPC4L, A0A5F7ZBM9,
HABP4, CNOT7, A0A5F7ZJL8, A0A5F7ZMK5, A0A5F8A4K7, A0A5F8AID0, A0A5F8A688, A0A5F8AMH6, A0A5F8AFX7, LSM1, PIWIL4, YTHDF3, PTBP1, IGF2BP2, A0A5F8A6A3, A0A5F8AQ09, MOV10L1, G3BP1, A0A5F8ACV0, A0A5F8AMU8, CARHSP1, TDRD9, A0A5F8A4L6, EIF4EBP2, A0A5F8AF53,
A0A5F7ZCQ5, DCP1B, A0A5F7ZTN5, UHMK1, APOBEC3A, A0A5F8A3K4, A0A5F8ADK9, A0A5F7ZUY3, DDX4, PIWIL3, A0A5F7ZSE8, APOBEC3H, A0A5F7ZXV7, PATL2, CAPRIN1, A0A5F8AC30, A0A5F8A4J4, A0A5F7ZCK5, A0A5F7ZPW1, PUM1, TRIM25, A0A5F8AHM0, SYNE1, A0A5F8A2C5, A0A5F7ZIT5,
DDX3X, TDRD1, A0A5F7ZN14, A0A5F8A558, A0A5F8A6I0, A0A5F8AAJ7, A0A5F7ZE46, A0A5F8APP5, PABPC1L, DDX3Y, DHX36, PAN3, TIA1, TRIM21, A0A5F8A1V3, MEX3B, CNOT8, GIGYF2, ZNFX1, RC3H2, SNRPG, TNRC6C, A0A5F7ZFX2, A0A5F8AJ13, A0A5F8AM35,
CNOT9, GARRE1, A0A5F8A7U1

Identifier: GO:0036464
Parent terms: is a ribonucleoprotein granule; part of cytoplasm
Child terms with annotated genes: P-body (77); cytoplasmic stress granule (166); chromatoid body (10); P granule (22); cytoplasmic U snRNP body (1); neuronal ribonucleoprotein granule (6)
